Organism: Homo sapiens
Source: miEAA, miRWalk GO mature

microRNAs (12):
- hsa-miR-148b-3p
- hsa-miR-16-5p
- hsa-miR-18a-3p
- hsa-miR-26b-5p
- hsa-miR-335-5p
- hsa-miR-373-3p
- hsa-miR-378a-3p
- hsa-miR-484
- hsa-miR-671-5p
- hsa-miR-744-5p
- hsa-miR-92a-3p
- hsa-miR-98-5p

microRNA set: GO0004128 cytochrome b5 reductase activity
